# triose-phosphate isomerase activity

Organism: Xenopus tropicalis
Source: Gene Ontology annotations
Aspect: molecular function
Evidence codes: IBA biological aspect of ancestor; IEA electronic annotation; ISS sequence or structural similarity

Catalysis of the reaction: D-glyceraldehyde 3-phosphate = dihydroxyacetone phosphate.

Genes annotated directly (1):
- tpi1 (triosephosphate isomerase 1): enables, IEA; ISS; IBA

Identifier: GO:0004807
Parent terms: is a intramolecular oxidoreductase activity, interconverting aldoses and ketoses
